negative regulation of mesenchymal stem cell differentiation (GO:2000740)
Homo sapiens, miEAA, GO Annotations indirect mature

microRNAs (160):
hsa-miR-29c-3p, hsa-miR-744-5p, hsa-miR-6835-3p, hsa-let-7f-1-3p, hsa-miR-892c-3p, hsa-miR-4516, hsa-miR-513a-3p, hsa-miR-526b-3p, hsa-miR-519d-3p, hsa-miR-345-3p, hsa-miR-33a-3p, hsa-miR-7853-5p, hsa-miR-641, hsa-miR-302c-3p, hsa-miR-501-5p, hsa-miR-3617-5p, hsa-miR-15a-5p, hsa-miR-4668-5p, hsa-miR-29b-3p, hsa-miR-505-3p, hsa-miR-7844-5p, hsa-miR-5683, hsa-miR-646, hsa-miR-4742-5p, hsa-miR-3065-3p,
hsa-miR-106b-5p, hsa-miR-1270, hsa-miR-378f, hsa-miR-378d, hsa-miR-5692c, hsa-miR-5703, hsa-miR-4465, hsa-miR-3609, hsa-miR-1246, hsa-miR-372-3p, hsa-miR-548c-3p, hsa-miR-1185-1-3p, hsa-miR-335-5p, hsa-miR-96-5p, hsa-miR-548l, hsa-miR-409-3p, hsa-miR-378a-3p, hsa-miR-125a-5p, hsa-miR-369-3p, hsa-miR-9-3p, hsa-miR-190a-3p, hsa-miR-676-5p, hsa-miR-17-5p, hsa-miR-5692b, hsa-miR-4643,
hsa-miR-3943, hsa-miR-15b-5p, hsa-miR-4719, hsa-miR-4324, hsa-miR-378e, hsa-miR-520a-3p, hsa-miR-105-5p, hsa-miR-769-5p, hsa-miR-302e, hsa-miR-374b-5p, hsa-miR-302d-3p, hsa-miR-548n, hsa-miR-124-3p, hsa-miR-409-5p, hsa-miR-562, hsa-miR-6769a-3p, hsa-miR-183-5p, hsa-miR-329-3p, hsa-miR-99b-3p, hsa-miR-520d-3p, hsa-miR-520e-3p, hsa-miR-203a-3p, hsa-miR-520b-3p, hsa-miR-4693-5p, hsa-miR-520c-3p,
hsa-miR-378h, hsa-miR-422a, hsa-miR-1185-2-3p, hsa-miR-346, hsa-let-7a-3p, hsa-miR-6083, hsa-let-7b-3p, hsa-miR-4690-5p, hsa-miR-224-5p, hsa-miR-4319, hsa-miR-378c, hsa-miR-548ah-5p, hsa-miR-4752, hsa-miR-425-5p, hsa-miR-942-5p, hsa-miR-9-5p, hsa-miR-26a-1-3p, hsa-miR-5697, hsa-miR-1910-5p, hsa-miR-7847-3p, hsa-miR-373-3p, hsa-let-7f-2-3p, hsa-miR-877-3p, hsa-miR-20a-5p, hsa-miR-93-5p,
hsa-miR-452-5p, hsa-miR-362-3p, hsa-miR-27a-3p, hsa-miR-302a-3p, hsa-miR-5011-5p, hsa-miR-383-3p, hsa-miR-8064, hsa-miR-4732-3p, hsa-miR-410-3p, hsa-miR-539-5p, hsa-miR-195-5p, hsa-miR-1297, hsa-miR-4683, hsa-miR-4796-3p, hsa-miR-4531, hsa-miR-4638-3p, hsa-miR-670-5p, hsa-miR-125b-5p, hsa-miR-155-5p, hsa-miR-106a-5p, hsa-miR-29a-5p, hsa-miR-182-5p, hsa-miR-4251, hsa-miR-98-3p, hsa-miR-4802-3p,
hsa-miR-378i, hsa-miR-8485, hsa-miR-620, hsa-miR-6787-3p, hsa-miR-3606-3p, hsa-miR-29a-3p, hsa-miR-20b-5p, hsa-miR-377-3p, hsa-miR-4323, hsa-miR-6833-5p, hsa-miR-26b-5p, hsa-miR-4422, hsa-miR-129-1-3p, hsa-miR-16-5p, hsa-miR-616-5p, hsa-miR-92a-3p, hsa-miR-421, hsa-miR-4434, hsa-miR-378b, hsa-miR-4676-3p, hsa-miR-138-2-3p, hsa-miR-142-5p, hsa-miR-1277-5p, hsa-miR-26a-5p, hsa-miR-21-5p,
hsa-miR-7159-5p, hsa-miR-4789-5p, hsa-miR-494-3p, hsa-miR-513c-3p, hsa-miR-302b-3p, hsa-miR-199a-5p, hsa-miR-302a-5p, hsa-miR-5590-3p, hsa-miR-4660, hsa-miR-374a-5p
